# GO0016926 protein desumoylation

Organism: Mus musculus
Source: miEAA, miRWalk GO mature

microRNAs (1):
mmu-miR-15a-5p
